# positive regulation of p38MAPK cascade

Organism: Rattus norvegicus
Source: Gene Ontology annotations
Aspect: biological process
Evidence codes: IBA biological aspect of ancestor; IDA direct assay; IEA electronic annotation; IMP mutant phenotype; ISO sequence orthology; ISS sequence or structural similarity

Any process that activates or increases the frequency, rate or extent of p38MAPK cascade.

Genes annotated directly (16):
- Ccr2 (C-C motif chemokine receptor 2): involved in, IDA PMID:18584881
- Ptger2 (prostaglandin E receptor 2): involved in, IDA PMID:19233324
- Gsn (gelsolin): involved in, IMP PMID:24505034
- Gadd45b (growth arrest and DNA-damage-inducible, beta): involved in, IBA; IEA; ISO
- Gadd45a (growth arrest and DNA-damage-inducible, alpha): involved in, IBA; ISO
- Lep (leptin): involved in, ISS; IEA; ISO
- Rell2 (RELT-like 2): involved in, IEA; ISS; IBA; ISO
- Sphk1 (sphingosine kinase 1): involved in, ISS; ISO
- Map3k5 (mitogen-activated protein kinase kinase kinase 5): involved in, IMP PMID:20716917
- Gadd45g (growth arrest and DNA-damage-inducible, gamma): involved in, IBA; IEA; ISO
- Pja2 (praja ring finger ubiquitin ligase 2): involved in, ISS; IEA; ISO
- Kcnn4 (potassium calcium-activated channel subfamily N member 4): involved in, IMP PMID:28679649
- Oprk1 (opioid receptor, kappa 1): involved in, IDA PMID:16648139
- Stk39 (serine threonine kinase 39): involved in, IMP PMID:10980603; IEA; ISO
- Prmt1 (protein arginine methyltransferase 1): involved in, IDA PMID:23483889
- Gdf6 (growth differentiation factor 6): involved in, ISS; IEA; ISO

Genes annotated directly: acts upstream of or within, ISO (4):
Cmtm7, Map3k3, Met, Sash1

Genes annotated directly: involved in, ISO (11):
Arhgef2 Il1b Bmp2 Mink1 Mir181d Mir181a-1 Ager Bmp4 Mir181a2 Mir181b1 Mir181b2

Genes annotated directly: involved in, IEA; ISO (7):
Zc3h12a Mfhas1 Map3k4 Dsc2 Hand2 Spi1 Rell1

Identifier: GO:1900745
Synonyms: activation of p38 cascade; activation of p38 MAPK cascade; positive regulation of p38 cascade; positive regulation of p38 MAPK cascade; up regulation of p38 cascade; up regulation of p38 MAPK cascade
Parent terms: is a positive regulation of MAPK cascade; is a regulation of p38MAPK cascade
Regulates: positively regulates p38MAPK cascade
